Organism: Homo sapiens
Source: GTRD 20.06 (part 5 of 7)
Method: at least one ChIP-seq meta-cluster of the factor in the promoter, -1000 to +100 bp from the transcription start site

Bound genes, continued:
LINC01250, LINC01257, LINC01260, LINC01270, LINC01271, LINC01273, LINC01275, LINC01280, LINC01285, LINC01291, LINC01300, LINC01310, LINC01315, LINC01322, LINC01336, LINC01339, LINC01342, LINC01343, LINC01350, LINC01353, LINC01356, LINC01359, LINC01361, LINC01387, LINC01391,
LINC01396, LINC01398, LINC01409, LINC01411, LINC01426, LINC01433, LINC01451, LINC01460, LINC01465, LINC01483, LINC01484, LINC01495, LINC01502, LINC01503, LINC01508, LINC01523, LINC01538, LINC01547, LINC01549, LINC01550, LINC01555, LINC01558, LINC01563, LINC01565, LINC01567,
LINC01569, LINC01585, LINC01586, LINC01589, LINC01600, LINC01605, LINC01607, LINC01609, LINC01619, LINC01623, LINC01629, LINC01635, LINC01637, LINC01638, LINC01639, LINC01640, LINC01657, LINC01664, LINC01671, LINC01679, LINC01682, LINC01686, LINC01695, LINC01703, LINC01708,
LINC01728, LINC01730, LINC01739, LINC01757, LINC01762, LINC01767, LINC01770, LINC01775, LINC01778, LINC01779, LINC01780, LINC01800, LINC01816, LINC01825, LINC01833, LINC01843, LINC01844, LINC01852, LINC01858, LINC01864, LINC01875, LINC01895, LINC01902, LINC01929, LINC01956,
LINC01960, LINC01962, LINC01968, LINC01970, LINC01972, LINC01973, LINC01978, LINC01989, LINC01990, LINC01993, LINC02014, LINC02015, LINC02026, LINC02028, LINC02029, LINC02043, LINC02044, LINC02048, LINC02070, LINC02078, LINC02093, LINC02102, LINC02112, LINC02130, LINC02135,
LINC02139, LINC02142, LINC02153, LINC02166, LINC02175, LINC02179, LINC02181, LINC02192, LINC02193, LINC02199, LINC02201, LINC02202, LINC02209, LINC02210, LINC02226, LINC02243, LINC02247, LINC02249, LINC02251, LINC02259, LINC02268, LINC02271, LINC02280, LINC02288, LINC02289,
LINC02303, LINC02317, LINC02323, LINC02324, LINC02352, LINC02356, LINC02361, LINC02363, LINC02408, LINC02418, LINC02453, LINC02454, LINC02482, LINC02506, LINC02509, LINC02517, LINC02518, LINC02532, LINC02540, LINC02541, LINC02554, LINC02569, LINC02572, LINC02579, LINC02590,
LINC02593, LINC02609, LINC02610, LINC02611, LINC02613, LINC02614, LINC02617, LINC02620, LINC02623, LINC02633, LINC02641, LINC02652, LINC02669, LINC02683, LINC02709, LINC02722, LINC02723, LINC02724, LINC02730, LINC02737, LINC02739, LINC02747, LINC02749, LINC02753, LINC02754,
LINC02762, LINC02764, LINC02774, LINC02777, LINC02784, LINC02790, LINC02800, LINC02815, LINC02831, LINC02843, LINC02846, LINC02851, LINC02862, LINC02868, LINC02870, LINC02872, LINC02875, LINC02882, LINC02889, LINC02898, LINC02906, LINC02945, LINC02950, LINC02971, LINC02980,
LINC02981, LINC02983, LINC02984, LINC02985, LINC02987, LINC03008, LINC03009, LINC03011, LINC03013, LINC03014, LINC03015, LINC03016, LINC03017, LINC03021, LINC03040, LINC03041, LINC03048, LINC03062, LINC03065, LINC03095, LINC03098, LINC03099, LINC03100, LINC03122, LINC03125,
LINC03143, LINC03146, LINC03235, LINGO1, LINGO1-AS1, LINGO1-AS2, LINS1, LIPA, LIPE, LIPG, LIPT1, LIPT2, LIPT2-AS1, LITAF, LITAFD, LITATS1, LIX1, LIX1L, LIX1L-AS1, LLGL1, LLGL2, LLPH, LLPH-DT, LMAN1, LMAN1L,
LMAN2, LMBR1, LMBR1L, LMBRD1, LMBRD2, LMCD1, LMF1, LMF1-AS1, LMF2, LMLN, LMNA, LMNB1, LMNB1-DT, LMNTD1, LMNTD2, LMO1, LMO2, LMO3, LMO4, LMO7, LMOD1, LMTK1, LMTK3, LMX1A, LMX1B,
LMX1B-DT, LNC-LBCS, LNCATV, LNCBRM, LNCOC1, LNCTAM34A, LNP1, LNPEP, LNPK, LNX1, LNX2, LOC100128079, LOC100128093, LOC100128770, LOC100129554, LOC100130357, LOC100130612, LOC100130801, LOC100288123, LOC100288172, LOC100288416, LOC100420066, LOC100420423, LOC100420514, LOC100421158,
LOC100421257, LOC100421259, LOC100421273, LOC100421775, LOC100505942, LOC100506235, LOC100506405, LOC100506444, LOC100506474, LOC100506869, LOC100507053, LOC100507250, LOC100507336, LOC100631243, LOC100652758, LOC100996437, LOC100996660, LOC101926907, LOC101926948, LOC101927018, LOC101927143, LOC101927259, LOC101927344, LOC101927377, LOC101927495,
LOC101927557, LOC101927572, LOC101927609, LOC101927661, LOC101927687, LOC101927702, LOC101927793, LOC101927822, LOC101927993, LOC101928008, LOC101928053, LOC101928335, LOC101928389, LOC101928450, LOC101928525, LOC101928596, LOC101928708, LOC101928782, LOC101928796, LOC101928844, LOC101928965, LOC101928994, LOC101929073, LOC101929269, LOC101929270,
LOC101929408, LOC101929457, LOC101929473, LOC101929566, LOC101929609, LOC101929657, LOC101929698, LOC102546299, LOC102723324, LOC102723566, LOC102723708, LOC102723971, LOC102724087, LOC102724159, LOC102724700, LOC105274304, LOC105369147, LOC105369167, LOC105369306, LOC105369728, LOC105369885, LOC105370047, LOC105370103, LOC105370455, LOC105370532,
LOC105370645, LOC105370670, LOC105370777, LOC105370906, LOC105370921, LOC105370947, LOC105371062, LOC105371083, LOC105371129, LOC105371240, LOC105371279, LOC105371401, LOC105371430, LOC105371559, LOC105371762, LOC105371773, LOC105371824, LOC105371899, LOC105371956, LOC105372165, LOC105372253, LOC105372295, LOC105372321, LOC105372424, LOC105372430,
LOC105372435, LOC105372480, LOC105372705, LOC105372710, LOC105372753, LOC105372969, LOC105372988, LOC105373346, LOC105373411, LOC105373418, LOC105373496, LOC105374971, LOC105375303, LOC105375366, LOC105375635, LOC105375743, LOC105375781, LOC105376314, LOC105376588, LOC105376713, LOC105376805, LOC105376892, LOC105377134, LOC105377329, LOC105378933,
LOC105379109, LOC107984643, LOC107984851, LOC107984948, LOC107985020, LOC107985101, LOC107985532, LOC107985876, LOC107986277, LOC107986337, LOC107986494, LOC107986951, LOC112267992, LOC112268198, LOC112268270, LOC112268411, LOC112268431, LOC122526780, LOC124900192, LOC124900193, LOC124900217, LOC124900219, LOC124900268, LOC124900275, LOC124900285,
LOC124900291, LOC124900297, LOC124900328, LOC124900343, LOC124900372, LOC124900375, LOC124900414, LOC124900430, LOC124900469, LOC124900554, LOC124900559, LOC124900638, LOC124901122, LOC124901355, LOC124901405, LOC124901582, LOC124901990, LOC124902076, LOC124902101, LOC124902108, LOC124902280, LOC124902453, LOC124902568, LOC124902629, LOC124902727,
LOC124902752, LOC124902769, LOC124902828, LOC124902860, LOC124902923, LOC124903031, LOC124903372, LOC124903387, LOC124903398, LOC124903419, LOC124903523, LOC124903615, LOC124903629, LOC124903667, LOC124903670, LOC124903852, LOC124903931, LOC124903956, LOC124904039, LOC124904048, LOC124904154, LOC124904242, LOC124904411, LOC124904522, LOC124904535,
LOC124904542, LOC124904544, LOC124904546, LOC124904642, LOC124904695, LOC124904795, LOC124904802, LOC124904890, LOC124904917, LOC124904963, LOC124905092, LOC124905119, LOC124905134, LOC124905176, LOC124905258, LOC124905951, LOC124906196, LOC124906280, LOC124906712, LOC124906892, LOC124907725, LOC124907880, LOC124907890, LOC124907978, LOC124908058,
LOC124909376, LOC124909401, LOC127814295, LOC158434, LOC283299, LOC284788, LOC285804, LOC375196, LOC388282, LOC389199, LOC389602, LOC390282, LOC390332, LOC391092, LOC400036, LOC400622, LOC400627, LOC400748, LOC401442, LOC403312, LOC613206, LOC645967, LOC646012, LOC646548, LOC729732,
LOC730098, LOC730668, LOC780529, LOC93429, LOH12CR2, LOLI1, LONP1, LONP2, LONRF1, LONRF3, LOXHD1, LOXL1, LOXL1-AS1, LOXL2, LOXL2-AS1, LOXL3, LOXL4, LPAR1, LPAR2, LPAR6, LPCAT1, LPCAT2, LPCAT3, LPCAT4, LPGAT1,
LPGAT1-AS1, LPIN1, LPIN2, LPIN3, LPL, LPP, LPP-AS2, LPXN, LRAT, LRATD1, LRATD2, LRBA, LRCH1, LRCH3, LRCH4, LRCOL1, LRFN2, LRFN3, LRFN4, LRFN5, LRGUK, LRIF1, LRIG1, LRIG2, LRIG2-DT,
LRIG3, LRIG3-DT, LRMDA, LRP1, LRP1-AS, LRP10, LRP11, LRP12, LRP2BP, LRP3, LRP4, LRP4-AS1, LRP5, LRP5L, LRP6, LRP8, LRPAP1, LRPPRC, LRR1, LRRC1, LRRC10B, LRRC14, LRRC14B, LRRC15, LRRC2,
LRRC20, LRRC23, LRRC26, LRRC27, LRRC28, LRRC32, LRRC34, LRRC36, LRRC37A17P, LRRC37A3, LRRC37A5P, LRRC37B, LRRC38, LRRC4, LRRC40, LRRC41, LRRC42, LRRC43, LRRC45, LRRC46, LRRC47, LRRC49, LRRC4B, LRRC51, LRRC52-AS1,
LRRC56, LRRC57, LRRC58, LRRC59, LRRC61, LRRC7, LRRC71, LRRC74B, LRRC75A, LRRC75B, LRRC78P, LRRC8A, LRRC8B, LRRC8C, LRRC8C-DT, LRRC8D, LRRC8E, LRRC9, LRRCC1, LRRD1, LRRFIP1, LRRFIP2, LRRK1, LRRK2, LRRN1,
LRRN4, LRRN4CL, LRRTM3, LRSAM1, LRTM2, LRWD1, LSG1, LSM1, LSM10, LSM11, LSM14A, LSM14B, LSM2, LSM4, LSM5, LSM7, LSM8, LSP1, LSR, LSS, LST1, LTA4H, LTB4R2, LTBP1, LTBP2,
LTBP3, LTBP4, LTBR, LTC4S, LTK, LTN1, LTO1, LTV1, LUC7L, LUC7L2, LUC7L3, LUCAT1, LUM, LURAP1, LUZP1, LUZP2, LVRN, LXN, LY6D, LY6E, LY6G5C, LY6H, LY6K, LY6L, LY6S-AS1,
LYAR, LYL1, LYN, LYPD1, LYPD2, LYPD3, LYPD5, LYPD6B, LYPLA1, LYPLA2, LYRM1, LYRM2, LYRM4, LYRM9, LYSET, LYSMD1, LYSMD3, LYSMD4, LYST, LZIC, LZTR1, LZTS1, LZTS2, LZTS3, M1AP,
M6PR, MAB21L2, MAB21L3, MACF1, MACIR, MACO1, MACROD1, MACROD2, MACROH2A1, MAD1L1, MAD2L1, MAD2L1BP, MAD2L2, MADCAM1, MADD, MADD-AS1, MAEA, MAEL, MAF, MAF1, MAFA, MAFB, MAFF, MAFG, MAFG-AS1,
MAFK, MAFTRR, MAG, MAGEB16, MAGEB3, MAGEC3, MAGED1, MAGED2, MAGEF1, MAGI1, MAGI2, MAGI2-AS3, MAGI3, MAGIX, MAGOH, MAGOH-DT, MAGOHB, MAIP1, MAK16, MAL2, MALAT1, MALL, MALT1, MALT1-AS1, MAMDC4,
MAML1, MAML3, MAMLD1, MAMSTR, MAN1A1, MAN1A2, MAN1B1, MAN1B1-DT, MAN1C1, MAN2A1, MAN2A2, MAN2B1, MAN2B2, MAN2C1, MANBA, MANEA-DT, MANEAL, MANF, MANSC1, MAOA, MAOB, MAP1A, MAP1B, MAP1LC3A, MAP1LC3B,
MAP1LC3B2, MAP1LC3C, MAP1S, MAP2, MAP2K1, MAP2K2, MAP2K3, MAP2K4, MAP2K5, MAP2K5-DT, MAP2K6, MAP2K7, MAP3K1, MAP3K10, MAP3K11, MAP3K12, MAP3K13, MAP3K14, MAP3K15, MAP3K2, MAP3K2-DT, MAP3K20, MAP3K21, MAP3K3, MAP3K4-AS1,
MAP3K5, MAP3K6, MAP3K7, MAP3K7CL, MAP3K8, MAP3K9, MAP3K9-DT, MAP4, MAP4K1, MAP4K1-AS1, MAP4K2, MAP4K3, MAP4K3-DT, MAP4K4, MAP4K5, MAP6D1, MAP7, MAP7-AS1, MAP7D1, MAP7D2, MAP7D3, MAP9, MAPDA, MAPK1, MAPK10,
MAPK11, MAPK12, MAPK13, MAPK14, MAPK15, MAPK1IP1L, MAPK3, MAPK4, MAPK6, MAPK6-DT, MAPK7, MAPK8, MAPK8IP1, MAPK8IP2, MAPK8IP3, MAPK9, MAPK9-DT, MAPKAP1, MAPKAPK2, MAPKAPK3, MAPKAPK5, MAPKAPK5-AS1, MAPKBP1, MAPRE2, MAPRE3,
MAPT, MAPT-IT1, MARCHF1, MARCHF10, MARCHF10-DT, MARCHF11, MARCHF2, MARCHF3, MARCHF4, MARCHF5, MARCHF6, MARCHF6-DT, MARCHF7, MARCHF8, MARCHF9, MARF1, MARK1, MARK2, MARK2P19, MARK3, MARK4, MARS1, MARVELD1, MARVELD2, MARVELD3,
MASP1, MAST1, MAST2, MAST3, MAST4, MASTL, MAT2A, MAT2B, MATCAP1, MATCAP2, MATK, MATN1, MATN1-AS1, MATN2, MATN3, MATN4, MATR3, MAU2, MAVS, MAX, MAZ, MB, MB21D2, MBD1, MBD2,
MBD3, MBD3L1, MBD4, MBD5, MBD6, MBIP, MBL1P, MBLAC1, MBLAC2, MBNL1, MBNL1-AS1, MBNL3, MBOAT1, MBOAT2, MBOAT7, MBP, MBTD1, MBTPS1, MC1R, MC2R, MC3R, MC5R, MCAM, MCAT, MCC,
MCCC1, MCCC2, MCEE, MCF2, MCF2L, MCF2L2, MCF2L2P1, MCFD2, MCL1, MCM10, MCM2, MCM3, MCM3AP, MCM3AP-AS1, MCM4, MCM5, MCM6, MCM7, MCM8, MCM8-AS1, MCM9, MCMBP, MCMDC2, MCOLN1, MCOLN2,
MCOLN3, MCPH1, MCPH1-DT, MCRIP2, MCRS1, MCTP1, MCTP2, MCU, MCUB, MCUR1, MDC1, MDFI, MDFIC2, MDGA1, MDH1, MDH1B, MDH2, MDK, MDM2, MDN1, MDP1, MDS2, ME2, MEA1, MEAF6,
MEAK7, MECOM, MECP2, MECR, MED10, MED11, MED12, MED12L, MED13, MED13L, MED14, MED15, MED16, MED17, MED18, MED19, MED20, MED22, MED23, MED24, MED26, MED27, MED28, MED28-DT, MED29,
MED30, MED31, MED4, MED7, MED8, MED9, MEF2A, MEF2C, MEF2D, MEG3, MEGF10, MEGF11, MEGF6, MEGF8, MEGF9, MEI1, MEIG1, MEIOB, MEIOC, MEIS1, MEIS2, MEIS3, MEIS3P2, MELK, MELTF,
MELTF-AS1, MEMO1, MEN1, MEOX1, MEPCE, MERTK, MESP1, MESP2, MEST, MESTIT1, MET, METAP1, METAP1D, METAP2, Metazoa_SRP, METRN, METRNL, METTL1, METTL13, METTL15, METTL16, METTL17, METTL18, METTL21A, METTL22,
METTL23, METTL24, METTL25, METTL25B, METTL26, METTL27, METTL2A, METTL2B, METTL3, METTL4, METTL5, METTL6, METTL8, METTL9, MEX3A, MEX3B, MEX3C, MEX3D, MFAP2, MFAP4, MFF, MFF-DT, MFGE8, MFHAS1, MFN1,
MFN2, MFNG, MFSD1, MFSD11, MFSD12, MFSD2B, MFSD6, MFSD6L, MFSD8, MGA, MGAT1, MGAT2, MGAT3, MGAT4A, MGAT4B, MGAT5, MGAT5B, MGC12916, MGC16275, MGC27382, MGLL, MGME1, MGMT, MGP, MGRN1,
MGST1, MGST2, MGST3, MHENCR, MIA, MIA2, MIA2-AS1, MIA3, MIAT, MIATNB, MIB1, MIB2, MICA, MICAL1, MICAL2, MICAL3, MICALL1, MICALL2, MICB, MICOS10, MICOS10-DT, MICOS13, MICU1, MICU2, MICU3,
MID1, MID1IP1, MIDEAS, MIDEAS-AS1, MIDN, MIEF1, MIEF2, MIER1, MIER2, MIER3, MIF, MIF4GD, MIF4GD-DT, MIGA1, MIGA2, MILIP, MIMS1, MINAR1, MINCR, MINDY1, MINDY2, MINDY2-DT, MINDY4, MINK1, MINPP1,
MIOS, MIOX, MIP, MIPEP, MIPEPP3, MIPOL1, MIR100HG, MIR106AHG, MIR106B, MIR1250, MIR125A, MIR125B1, MIR1289-1, MIR1293, MIR1301, MIR1302-3, MIR1302-7, MIR130AHG, MIR132, MIR1322, MIR135B, MIR136, MIR137HG, MIR139, MIR141,
MIR146B, MIR1470, MIR148A, MIR149, MIR152, MIR153-1, MIR1538, MIR17HG, MIR181C, MIR181D, MIR1827, MIR185, MIR191, MIR1915, MIR193A, MIR193B, MIR193BHG, MIR194-2HG, MIR1976, MIR199A1, MIR199B, MIR200A, MIR200B, MIR200C, MIR200CHG,
MIR202HG, MIR203A, MIR205HG, MIR208A, MIR210, MIR210HG, MIR211, MIR2113HG, MIR212, MIR219A1, MIR219A2HG, MIR219B, MIR22HG, MIR23A, MIR25, MIR26B, MIR27A, MIR298, MIR299, MIR301B, MIR302CHG, MIR3074, MIR3124, MIR3125, MIR3131,
MIR3142HG, MIR3143, MIR3153, MIR3154, MIR3163, MIR3168, MIR3176, MIR3178, MIR3180-5, MIR3181, MIR3183, MIR3185, MIR3188, MIR3190, MIR3193, MIR3195, MIR3197, MIR3199-2, MIR31HG, MIR320A, MIR325HG, MIR326, MIR33B, MIR345, MIR346,
MIR34AHG, MIR34B, MIR34C, MIR3613, MIR3621, MIR3622B, MIR3646, MIR3659HG, MIR365BHG, MIR3661, MIR3663, MIR3665, MIR3667, MIR3678, MIR3679, MIR3681HG, MIR375, MIR377, MIR378A, MIR378D2HG, MIR3912, MIR3926-2, MIR3928, MIR3935, MIR3936HG,
MIR3939, MIR425, MIR4251, MIR4252, MIR4254, MIR4258, MIR4259, MIR4269, MIR4281, MIR4285, MIR4289, MIR429, MIR4291, MIR4292, MIR4295, MIR4314, MIR432, MIR4322, MIR4323, MIR4421, MIR4425, MIR4434, MIR4435-1, MIR4435-2, MIR4435-2HG,
MIR4437, MIR4453HG, MIR4470, MIR4479, MIR4482, MIR4487, MIR4488, MIR4492, MIR4497, MIR449C, MIR4500HG, MIR4503, MIR4505, MIR4512, MIR4513, MIR4515, MIR4519, MIR4520-2, MIR4521, MIR4522, MIR4525, MIR4526, MIR4530, MIR4536-1, MIR454,
MIR4634, MIR4638, MIR4639, MIR4642, MIR4661, MIR4664, MIR4665, MIR4669, MIR4670, MIR4672, MIR4674, MIR4676, MIR4679-2, MIR4681, MIR4686, MIR4692, MIR4697HG, MIR4710, MIR4717, MIR4725, MIR4726, MIR4727, MIR4728, MIR4733, MIR4733HG,
MIR4734, MIR4736, MIR4740, MIR4746, MIR4754, MIR4756, MIR4757, MIR4767, MIR4783, MIR4786, MIR4799, MIR486-1, MIR486-2, MIR499B, MIR5002, MIR5008, MIR504, MIR5087, MIR5091, MIR5092, MIR5093, MIR5100, MIR512-1, MIR512-2, MIR5188,
MIR5189, MIR548AJ1, MIR548AL, MIR548AU, MIR548AW, MIR548F1, MIR548H3, MIR548S, MIR550A1, MIR550A2, MIR550A3, MIR550B1, MIR550B2, MIR551A, MIR5680, MIR5684, MIR5695, MIR5696, MIR570, MIR5700, MIR5707, MIR5708, MIR574, MIR5787, MIR583HG,
MIR584, MIR602, MIR6068, MIR6070, MIR6071, MIR6080, MIR6089, MIR6090, MIR6126, MIR616, MIR6165, MIR618, MIR625, MIR635, MIR638, MIR645, MIR647, MIR6504, MIR662, MIR6720, MIR6722, MIR6737, MIR6745, MIR6753, MIR6754,
MIR6757, MIR6763, MIR6771, MIR6774, MIR6775, MIR6777, MIR6781, MIR6784, MIR6796, MIR6804, MIR6807, MIR6811, MIR6821, MIR6832, MIR6853, MIR6893, MIR6894, MIR7-3, MIR7-3HG, MIR7153, MIR7155, MIR759, MIR762HG, MIR7843, MIR7854,
MIR7973-2, MIR8055, MIR8073, MIR8075, MIR9-1HG, MIR9-3HG, MIR93, MIR933, MIR95, MIR99AHG, MIR99B, MIRLET7E, MIRLET7I, MIRLET7IHG, MIS12, MIS18A, MIS18BP1, MISFA, MISO1, MISP, MISP3, MITD1, MITF, MIX23, MIXL1,
MKI67, MKKS, MKLN1, MKLN1-AS, MKNK1, MKNK2, MKRN1, MKRN2, MKS1, MKX, MLC1, MLEC, MLF1, MLF1-DT, MLF2, MLH1, MLH3, MLLT1, MLLT10, MLLT3, MLLT6, MLPH, MLST8, MLX, MLXIP,
MLXIPL, MLYCD, MMAB, MMD, MMD2, MME, MMP1, MMP11, MMP15, MMP16, MMP17, MMP19, MMP2, MMP23B, MMP24, MMP24OS, MMP25, MMP9, MMRN1, MMRN2, MMS19, MMS22L, MMUT, MN1, MNAT1,
MND1, MNMIP1, MNT, MNX1, MNX1-AS2, MOB1A, MOB1B, MOB2, MOB3A, MOB3C, MOB4, MOCOS, MOCS1, MOCS2, MOCS2-DT, MOCS3, MOG, MOGAT1, MOGAT3, MOGS, MOK, MON1A, MON1B, MON2, MORC2,
MORC2-AS1, MORC3, MORF4L1, MORF4L2, MORN1, MORN2, MORN3, MORN5, MOSPD3, MOV10, MOV10L1, MOXD1, MPC1, MPC2, MPDU1, MPDU1-AS1, MPDZ, MPG, MPHOSPH10, MPHOSPH6, MPHOSPH8, MPHOSPH9, MPI, MPIG6B, MPND,
MPO, MPP1, MPP2, MPP3, MPPE1, MPPED1, MPPED2, MPRIP, MPST, MPZ, MPZL1, MPZL2, MPZL3, MRAS, MRC2, MRE11, MREG, MRFAP1, MRFAP1L1, MRFAP1L2, MRGBP, MRGPRF, MRGPRG-AS1, MRM1, MRM2,
MRM3, MRNIP, MRNIP-DT, MRO, MROH1, MROH3P, MROH5, MROH6, MROH8, MRPL1, MRPL10, MRPL11, MRPL12, MRPL14, MRPL17, MRPL18, MRPL2, MRPL20, MRPL20-AS1, MRPL21, MRPL22, MRPL24, MRPL27, MRPL28, MRPL3,
MRPL30, MRPL33, MRPL34, MRPL35, MRPL36, MRPL37, MRPL38, MRPL39, MRPL4, MRPL40, MRPL42P6, MRPL43, MRPL44, MRPL45, MRPL46, MRPL48, MRPL49, MRPL50, MRPL51, MRPL53, MRPL54, MRPL55, MRPL57, MRPL58, MRPL9,
MRPS10, MRPS12, MRPS14, MRPS15, MRPS16, MRPS17, MRPS18A, MRPS18B, MRPS18C, MRPS2, MRPS21, MRPS22, MRPS23, MRPS24, MRPS25, MRPS26, MRPS27, MRPS30, MRPS30-DT, MRPS31, MRPS31P1, MRPS31P5, MRPS33, MRPS34, MRPS35,
MRPS5, MRPS6, MRPS7, MRPS9, MRRF, MRS2, MRTFA, MRTFB, MRTO4, MSANTD1, MSANTD2, MSANTD2-AS1, MSANTD3, MSANTD4, MSC, MSC-AS1, MSH2, MSH3, MSH5, MSH5-SAPCD1, MSH6, MSI1, MSI2, MSL1, MSL2,
MSL3, MSLN, MSLNL, MSMO1, MSMP, MSR1, MSRB1, MSRB2, MSRB3, MSS51, MST1, MST1R, MSTN, MSX1, MSX2, MT-CO1, MT-ND1, MT-ND3, MT-ND4, MT-ND4L, MT-RNR1, MT-TF, MT-TG, MT-TL1, MT-TP,
MT-TQ, MT-TR, MT-TW, MT1A, MT1E, MT1JP, MT1M, MT1X, MT2A, MT3, MT4, MTA1, MTA1-DT, MTA2, MTA3, MTAP, MTARC1, MTATP6P1, MTATP8P1, MTCH1, MTCH2, MTCL1, MTCO1P15, MTCO1P18, MTCO1P38,
MTCO2P12, MTCO3P12, MTCP1, MTCYBP42, MTDH, MTERF1, MTERF2, MTERF3, MTERF4, MTF1, MTF2, MTFMT, MTFP1, MTFR1, MTFR1L, MTFR2, MTG1, MTG2, MTHFD1, MTHFD1L, MTHFD2, MTHFD2L, MTHFR, MTHFS, MTHFSD,
MTIF2, MTIF3, MTLN, MTM1, MTMR1, MTMR10, MTMR12, MTMR14, MTMR2, MTMR3, MTMR4, MTMR9, MTMR9LP, MTNAP1, MTND1P22, MTND2P28, MTND4LP9, MTND5P11, MTPAP, MTR, MTRES1, MTREX, MTRF1L, MTRFR, MTRR,
MTSS1, MTTP, MTURN, MTUS1, MTUS1-DT, MTUS2, MTX1, MTX2, MTX3, MUC1, MUC12-AS1, MUC15, MUC19, MUC22, MUC3A, MUC4, MUC5B, MUC6, MUCL1, MUS81, MUSTN1, MUTYH, MVB12A, MVB12B, MVD,
MVK, MVP, MX2, MXD1, MXD3, MXD4, MXI1, MXRA5, MXRA7, MXRA8, MYADM, MYBBP1A, MYBL1, MYBL2, MYBPC2, MYBPH, MYBPHL, MYC, MYCBP, MYCBP2, MYCBP2-AS1, MYCBPAP, MYCNOS, MYCNUT, MYD88,
MYDGF, MYEF2, MYEOV, MYG1, MYH10, MYH11, MYH14, MYH15, MYH9, MYH9-DT, MYL11, MYL12-AS1, MYL12A, MYL12B, MYL3, MYL4, MYL5, MYL6, MYL6B, MYL7, MYLIP, MYLK, MYLK3, MYMK, MYO10,
MYO15A, MYO15B, MYO18A, MYO18B, MYO19, MYO1B, MYO1B-AS1, MYO1C, MYO1D, MYO1E, MYO1G, MYO3A, MYO3B, MYO5A, MYO5B, MYO5C, MYO6, MYO7A, MYO7B, MYO9A, MYO9B, MYOCD, MYOCOS, MYOD1, MYOF,
MYOM3, MYORG, MYOZ1, MYOZ3, MYPN, MYPOP, MYRF, MYRFL, MYRIP, MYSM1, MYT1L, MYZAP, MZB1, MZF1, MZT1, MZT2A, MZT2B, N4BP1, N4BP2, N4BP3, NAA10, NAA15, NAA16, NAA20, NAA25,
NAA30, NAA35, NAA38, NAA40, NAA50, NAA50P2, NAA60, NAA80, NAAA, NAALADL2, NAB1, NAB2, NABP1, NABP2, NACA, NACA4P, NACAD, NACAP10, NACAP2, NACC1, NACC2, NADK, NADK2, NADSYN1, NAF1,
NAGA, NAGK, NAGLU, NAGPA, NAGPA-AS1, NAGS, NAIF1, NALCN, NALCN-AS1, NALF1, NALF2, NAMPT, NAMPT-AS1, NAMPTP1, NANOS1, NANOS3, NANP, NANS, NAP1L1, NAP1L4, NAPA, NAPB, NAPEPLD, NAPG, NAPRT,
NARF, NARF-AS2, NARS1, NARS2, NASP, NAT10, NAT14, NAT16, NAT8, NAT9, NATD1, NAV1, NAV2, NAV2-AS4, NAXD, NAXE, NBAS, NBDY, NBEA, NBEAL1, NBEAL2, NBN, NBPF1, NBPF11, NBPF12,
NBPF15, NBPF19, NBPF3, NBPF9, NBR1, NCALD, NCAM1, NCAM1-AS2, NCAM2, NCAN, NCAPD2, NCAPD3, NCAPG, NCAPG2, NCAPH, NCAPH2, NCBP1, NCBP2, NCBP2AS2, NCBP2L, NCBP3, NCDN, NCEH1, NCF4, NCF4-AS1,
NCK1, NCK1-DT, NCK2, NCKAP1, NCKAP5-AS2, NCKIPSD, NCLN, NCMAP, NCOA1, NCOA2, NCOA3, NCOA4, NCOA6, NCOA7, NCOR1, NCOR2, NCR2, NCR3LG1, NCS1, NCSTN, NDC1, NDC80, NDE1, NDEL1, NDFIP1,
NDFIP2, NDFIP2-AS1, NDNF, NDP-AS1, NDRG1, NDRG2, NDRG4, NDST1, NDST2, NDST3, NDUFA10, NDUFA11, NDUFA12, NDUFA13, NDUFA3, NDUFA5, NDUFA7, NDUFA8, NDUFA9, NDUFAB1, NDUFAF1, NDUFAF3, NDUFAF4, NDUFAF5, NDUFAF6,
NDUFAF7, NDUFAF8, NDUFB1, NDUFB10, NDUFB3, NDUFB6, NDUFB7, NDUFB8, NDUFB9, NDUFC1, NDUFC2, NDUFC2-KCTD14, NDUFS1, NDUFS2, NDUFS3, NDUFS4, NDUFS6, NDUFS7, NDUFS8, NDUFV1, NDUFV1-DT, NDUFV2, NDUFV2-AS1, NDUFV3, NEAT1,
NEB, NEBL, NECAB1, NECAB2, NECAB3, NECAP1, NECAP2, NECTIN1, NECTIN1-AS1, NECTIN2, NECTIN3, NECTIN4, NEDD1, NEDD4, NEDD4L, NEDD8, NEDD8-MDP1, NEFM, NEIL1, NEIL2, NEIL3, NEK1, NEK11, NEK2, NEK2-DT,
NEK4, NEK5, NEK6, NEK7, NEK8, NEK9, NELFA, NELFB, NELFE, NELL1, NELL2, NEMF, NEMP1, NEMP2, NEMP2-DT, NENF, NENFP3, NEO1, NEPRO-AS1, NES, NET1, NETO1, NETO2, NEU1, NEU2,
NEU4, NEURL1, NEURL1B, NEURL2, NEURL3, NEURL4, NEUROD1, NEUROD4, NEUROG1, NEUROG3, NF1, NF2, NFASC, NFAT5, NFATC1, NFATC2, NFATC2IP, NFATC3, NFATC4, NFE2, NFE2L1, NFE2L1-DT, NFE2L2, NFE2L3, NFIA,
NFIB, NFIB-AS1, NFIC, NFIL3, NFKB1, NFKB2, NFKBIA, NFKBIB, NFKBID, NFKBIE, NFKBIL1, NFKBIZ, NFRKB, NFS1, NFU1, NFX1, NFYA, NFYB, NFYC, NGB, NGEF, NGFR, NGLY1, NGRN, NGRNP4,
NHEJ1, NHERF1, NHERF2, NHLRC1, NHLRC2, NHLRC3, NHP2, NHS, NHSL1, NHSL2, NHSL3, NIBAN1, NIBAN2, NIBAN3, NID1, NID2, NIF3L1, NIFK, NIFK-AS1, NIM1K, NIN, NINJ1, NINJ2-AS1, NINL, NIP7,
NIPA1, NIPA2, NIPAL1, NIPAL2, NIPAL3, NIPBL, NIPSNAP1, NIPSNAP2, NIPSNAP3B, NISCH, NIT2, NKAIN1, NKAIN2, NKAIN3, NKAIN4, NKAP, NKAPD1, NKAPP1, NKD1, NKD2, NKILA, NKIRAS1, NKIRAS2, NKTR, NKX2-1,
NKX3-1, NKX3-2, NKX6-1, NKX6-3, NLE1, NLGN1, NLGN2, NLGN3, NLK, NLN, NLRC3, NLRC5, NLRP1, NLRP14, NLRP2, NLRP6, NLRP7, NLRX1, NMB, NMBR, NMD3, NME1, NME1-NME2, NME2, NME3,
NME4, NME5, NME6, NME7, NME9, NMI, NMNAT1, NMNAT3, NMRAL1, NMRK1, NMRK2, NMT1, NMT2, NMU, NNMT, NNT, NOA1, NOC2L, NOC3L, NOC4L, NOCT, NOD1, NODAL, NOG, NOL11,
NOL12, NOL3, NOL4, NOL4L, NOL4L-AS1, NOL4L-DT, NOL8, NOL9, NOLC1, NOM1, NOMO1, NONO, NOP14, NOP16, NOP2, NOP53, NOP9, NOPCHAP1, NORAD, NOS1, NOS1AP, NOS3, NOSIP, NOSTRIN, NOTCH1,
NOTCH2P1, NOTCH3, NOTCH4, NOTO, NOTUM, NOVA1, NOVA1-DT, NOX3, NOX4, NOX5, NOXA1, NOXO1, NPAS1, NPAS2, NPAS3, NPAS4, NPAT, NPB, NPC1, NPC1L1, NPC2, NPDC1, NPEPPS, NPEPPSP1, NPFF,
NPFFR1, NPHP1, NPHP3, NPHP3-ACAD11, NPHP3-AS1, NPHP4, NPL, NPLOC4, NPM1, NPM3, NPNT, NPPB, NPPC, NPR1, NPR3, NPRL2, NPRL3, NPTN, NPTN-IT1, NPTX1, NPTX2, NPW, NPY, NPY1R, NPY2R,
NQO1, NQO1-DT, NQO2, NQO2-AS1, NR0B1, NR1D1, NR1D2, NR1H2, NR1H3, NR2C2, NR2C2AP, NR2E1, NR2F1, NR2F1-AS1, NR2F2, NR2F6, NR3C1, NR3C2, NR4A1, NR4A2, NR4A3, NR5A2, NR6A1, NRARP, NRAS,
NRBF2, NRBP1, NRCAM, NRDC, NRDE2, NREP, NRF1, NRG1, NRG2, NRG3, NRGN, NRIP1, NRIP3, NRIP3-DT, NRK, NRM, NRN1, NRN1L, NRP1, NRP2, NRROS, NRSN2, NRSN2-AS1, NRXN1, NRXN1-DT,
NRXN2, NRXN3, NRXN3-AS2, NSA2, NSD1, NSD2, NSD3, NSFL1C, NSG2, NSL1, NSMAF, NSMCE1, NSMCE1-DT, NSMCE2, NSMCE3, NSMCE4A, NSMF, NSUN2, NSUN3, NSUN4, NSUN5, NSUN6, NT5C, NT5C1A, NT5C2,
NT5C3A, NT5C3B, NT5DC1, NT5DC2, NT5DC3, NT5E, NT5M, NTAN1, NTAN1P3, NTF3, NTF4, NTHL1, NTM, NTM-AS3, NTMT1, NTN1, NTN3, NTN4, NTN5, NTNG1, NTNG2, NTPCR, NTRAS, NTRK1, NTRK2,
NTRK3, NTSR1, NUAK1, NUAK2, NUB1, NUBP1, NUBP2, NUCB1, NUCB1-AS1, NUCB2, NUCKS1, NUCLEOLIN, NUDC, NUDCD1, NUDCD2, NUDCD3, NUDT1, NUDT10, NUDT11, NUDT13, NUDT14, NUDT15, NUDT16, NUDT16-DT, NUDT16L2P,
NUDT17, NUDT18, NUDT19P5, NUDT19P6, NUDT2, NUDT21, NUDT22, NUDT4, NUDT5, NUDT6, NUDT7, NUDT8, NUDT9, NUF2, NUFIP2, NUMA1, NUMBL, NUP107, NUP133, NUP153, NUP155, NUP160, NUP188, NUP205, NUP210,
NUP210L, NUP214, NUP35, NUP37, NUP42, NUP43, NUP50, NUP50-DT, NUP54, NUP58, NUP62, NUP85, NUP88, NUP93, NUP98, NUSAP1, NUTF2, NUTM2A-AS1, NUTM2B-AS1, NVL, NWD1, NXF1, NXN, NXNL1, NXNL2,
NXPH1, NXPH2, NXPH3, NXT1, NXT2, NYAP1, NYAP2, NYNRIN, NYX, OAF, OARD1, OAS1, OASL2P, OAT, OAZ1, OAZ2, OAZ3, OBI1-AS1, OBSCN, OBSCN-AS1, OBSL1, OCA2, OCEL1, OCIAD1, OCIAD2,
OCLN, ODAD1, ODAD3, ODAD4, ODAM, ODC1, ODF2, ODF2L, ODR4, OFD1, OGA, OGDH, OGDHL, OGFOD1, OGFOD3, OGFR, OGFR-AS1, OGFRL1, OGG1, OGT, OIP5, OIP5-AS1, OLA1, OLAH, OLFM1,
OLFM2, OLFM3, OLFML1, OLFML2B, OLFML3, OLIG1, OLIG2, OLIG3, OLMALINC, OLR1, OMA1, ONECUT1, ONECUT2, OPA1, OPA3, OPCML, OPHN1, OPLAH, OPN1SW, OPN3, OPRD1, OPRK1, OPRL1, OPTN, OR10G9,
OR13E1P, OR13J1, OR51A8P, OR51A9P, OR52U1P, OR6C70, OR7E14P, ORAI1, ORAI3, ORC2, ORC3, ORC4, ORC6, ORMDL1, ORMDL2, ORMDL3, OSBP, OSBP2, OSBPL10, OSBPL11, OSBPL1A, OSBPL3, OSBPL5, OSBPL6, OSBPL7,
OSBPL8, OSBPL9, OSCAR, OSCP1, OSER1, OSER1-DT, OSGEP, OSGEPL1, OSGEPL1-AS1, OSGIN1, OSGIN2, OSR2, OST4, OSTC, OSTCP1, OSTF1, OSTM1, OTOF, OTOG, OTOP2, OTUB1, OTUB2, OTUD1, OTUD3, OTUD4,
OTUD5, OTUD7A, OTUD7B, OTULIN, OTULIN-DT, OTULINL, OTX1, OTX2, OTX2-AS1, OVCA2, OVGP1, OVOL1, OVOL1-AS1, OVOL2, OVOS2P, OXA1L, OXA1L-DT, OXER1, OXLD1, OXR1, OXSM, OXSR1, OXT, OXTR, P2RX2,
P2RX4, P2RX6, P2RY2, P2RY6, P3H2, P3H2-AS1, P3H3, P3H4, P4HA1, P4HA2, P4HA3, P4HB, P4HTM, PA2G4, PAAF1, PABIR2, PABIR3, PABPC1, PABPC4, PABPC4L, PABPC5, PABPC5-AS1, PABPN1, PACC1, PACRG,
PACRG-AS1, PACS1, PACS2, PACSIN1, PACSIN2, PACSIN3, PADI1, PADI4, PADI6, PAEPP1, PAF1, PAFAH1B1, PAFAH1B3, PAFAH2, PAG1, PAGR1, PAH, PAICS, PAIP1, PAIP2, PAIP2B, PAK1IP1, PAK2, PAK4, PAK5,
PALD1, PALLD, PALM, PALM2, PALM2AKAP2, PALM3, PALMD, PALS1, PALS2, PAM, PAM16, PAMR1, PAN2, PAN3, PANK1, PANK1-AS1, PANK2, PANK3, PANK4, PANX1, PANX2, PAOX, PAPOLA, PAPSS1, PAQR3,
PAQR4, PAQR5, PAQR5-DT, PAQR7, PAQR8, PAQR9, PAQR9-AS1, PARAIL, PARD3, PARD3B, PARD6A, PARD6B, PARK7, PARL, PARM1, PARN, PARP1, PARP10, PARP11, PARP12, PARP14, PARP16, PARP2, PARP3, PARP4,
PARP6, PARP8, PARP9, PARPBP, PARS2, PART1, PARVA, PARVB, PARVG, PASK, PATE1, PATJ, PATL1, PATL1-DT, PATL2, PATZ1, PAWR, PAWRP1, PAX2, PAX3, PAX4, PAX6, PAX7, PAX8, PAX8-AS1,
PAX9, PAXBP1, PAXBP1-AS1, PAXIP1, PAXIP1-DT, PBK, PBRM1, PBX1, PBX1-AS1, PBX2, PBX3, PC, PCAT7, PCBD1, PCBD2, PCBP1-AS1, PCBP2, PCBP3, PCBP4, PCCA, PCCB, PCDH1, PCDH10, PCDH10-DT, PCDH12,
PCDH19, PCDH7, PCDH9, PCDHAC1, PCDHAC2, PCDHB16, PCDHB3, PCDHGC3, PCDHGC4, PCED1B, PCF11, PCGEM1, PCGF1, PCGF2, PCGF3, PCGF3-AS1, PCGF5, PCGF6, PCID2, PCIF1, PCK1, PCK2, PCLAF, PCLO, PCM1

Factor: TFAP2A (transcription factor AP-2 alpha)
